LINC00632
Homo sapiens, Enrichr library lncHUB lncRNA Co-Expression

Set type: genes whose expression correlates most with the named gene across public RNA-seq samples
Resource: https://amp.pharm.mssm.edu/lnchub/

Genes (100):
- SMIM45 (small integral membrane protein 45)
- ASTN1 (astrotactin 1)
- PIANP (PILR alpha associated neural protein)
- MLLT11 (MLLT11 transcription factor 7 cofactor)
- CARMIL3 (capping protein regulator and myosin 1 linker 3)
- NTRK3 (neurotrophic receptor tyrosine kinase 3)
- DNER (delta/notch like EGF repeat containing)
- GPR173 (G protein-coupled receptor 173)
- NACAD (NAC alpha domain containing)
- TMEM59L (transmembrane protein 59 like)
- BRSK2 (BR serine/threonine kinase 2)
- JPH4 (junctophilin 4)
- RNF112 (ring finger protein 112)
- LASP1NB (LASP1 neighbor)
- NALF1 (NALCN channel auxiliary factor 1)
- MAPK8IP1 (mitogen-activated protein kinase 8 interacting protein 1)
- RUFY3 (RUN and FYVE domain containing 3)
- ARHGEF9 (Cdc42 guanine nucleotide exchange factor 9)
- NALCN (sodium leak channel, non-selective)
- ADAM22 (ADAM metallopeptidase domain 22)
- SEPTIN3 (septin 3)
- PHYHIPL (phytanoyl-CoA 2-hydroxylase interacting protein like)
- BEX1 (brain expressed X-linked 1)
- UNC79 (unc-79 subunit of NALCN channel complex)
- NAP1L3 (nucleosome assembly protein 1 like 3)
- NCAM1 (neural cell adhesion molecule 1)
- KIF1A (kinesin family member 1A)
- LHFPL4 (LHFPL tetraspan subfamily member 4)
- DPP6 (dipeptidyl peptidase like 6)
- MPP2 (MAGUK p55 scaffold protein 2)
- PNMA1 (PNMA family member 1)
- APBB1 (amyloid beta precursor protein binding family B member 1)
- ELAVL4 (ELAV like RNA binding protein 4)
- ACTL6B (actin like 6B)
- SHISA7 (shisa family member 7)
- DLG4 (discs large MAGUK scaffold protein 4)
- GDI1 (GDP dissociation inhibitor 1)
- TTBK1 (tau tubulin kinase 1)
- ATP6V1G2 (ATPase H+ transporting V1 subunit G2)
- FMN2 (formin 2)
- ELAVL3 (ELAV like RNA binding protein 3)
- MAPT (microtubule associated protein tau)
- ADGRB3 (adhesion G protein-coupled receptor B3)
- UNC80 (unc-80 subunit of NALCN channel complex)
- GNAO1 (G protein subunit alpha o1)
- ATCAY (ATCAY kinesin light chain interacting caytaxin)
- NLGN2 (neuroligin 2)
- TMOD2 (tropomodulin 2)
- TCEAL5 (transcription elongation factor A like 5)
- USP11 (ubiquitin specific peptidase 11)
- FAM171B (family with sequence similarity 171 member B)
- LRRC4B (leucine rich repeat containing 4B)
- YPEL4 (yippee like 4)
- ADD2 (adducin 2)
- KCNQ2 (potassium voltage-gated channel subfamily Q member 2)
- TLCD3B (TLC domain containing 3B)
- TCEAL2 (transcription elongation factor A like 2)
- CLIP3 (CAP-Gly domain containing linker protein 3)
- KIF3C (kinesin family member 3C)
- BRSK1 (BR serine/threonine kinase 1)
- CLASP2 (cytoplasmic linker associated protein 2)
- FAM219A (family with sequence similarity 219 member A)
- NYAP1 (neuronal tyrosine phosphorylated phosphoinositide-3-kinase adaptor 1)
- AP3B2 (adaptor related protein complex 3 subunit beta 2)
- FSD1 (fibronectin type III and SPRY domain containing 1)
- TRO (trophinin)
- SV2A (synaptic vesicle glycoprotein 2A)
- APC2 (APC regulator of Wnt signaling pathway 2)
- PDZD4 (PDZ domain containing 4)
- DNAJC18 (DnaJ heat shock protein family (Hsp40) member C18)
- CRMP1 (collapsin response mediator protein 1)
- KIF3A (kinesin family member 3A)
- SYT11 (synaptotagmin 11)
- CADM2 (cell adhesion molecule 2)
- MAP1A (microtubule associated protein 1A)
- NRXN2 (neurexin 2)
- SCAMP5 (secretory carrier membrane protein 5)
- NAP1L5 (nucleosome assembly protein 1 like 5)
- NOVA2 (NOVA alternative splicing regulator 2)
- REEP2 (receptor accessory protein 2)
- PWWP3A (PWWP domain containing 3A, DNA repair factor)
- DDX25 (DEAD-box helicase 25)
- GPR162 (G protein-coupled receptor 162)
- SNAP91 (synaptosome associated protein 91)
- SLC22A17 (solute carrier family 22 member 17)
- EFR3B (EFR3 homolog B)
- KCNB1 (potassium voltage-gated channel subfamily B member 1)
- MAST1 (microtubule associated serine/threonine kinase 1)
- LRRC4C (leucine rich repeat containing 4C)
- APBA2 (amyloid beta precursor protein binding family A member 2)
- DNM3 (dynamin 3)
- MAP2 (microtubule associated protein 2)
- POU6F1 (POU class 6 homeobox 1)
- UNC13A (unc-13 homolog A)
- GRIA4 (glutamate ionotropic receptor AMPA type subunit 4)
- RIPPLY2 (ripply transcriptional repressor 2)
- TUB (TUB bipartite transcription factor)
- FXYD6 (FXYD domain containing ion transport regulator 6)
- SCRT1 (scratch family transcriptional repressor 1)
- RUNDC3A (RUN domain containing 3A)
